GO term: negative regulation of cardiac muscle adaptation
Species: Mus musculus
Database: Gene Ontology annotations
Description: Any process that decreases the rate, extent or frequency of the process in which cardiac muscle adapts, with consequent modifications to structural and/or functional phenotypes, in response to a stimulus. Stimuli include contractile activity, loading conditions, substrate supply, and environmental factors.
Identifier: GO:0010616
Parent terms: is a regulation of cardiac muscle adaptation; is a negative regulation of muscle adaptation
Regulates: negatively regulates cardiac muscle adaptation
Child terms with annotated genes: negative regulation of cardiac muscle hypertrophy in response to stress (7)
Aspect: biological process
Evidence codes: ISO sequence orthology

Genes annotated directly (1):
- Oga (O-GlcNAcase): involved in, ISO

Further genes annotated to more specific terms (7):
- Atp2b4 (ATPase, Ca++ transporting, plasma membrane 4)
- Errfi1 (ERBB receptor feedback inhibitor 1)
- Foxo1 (forkhead box O1)
- Lmna (lamin A)
- Mlip (muscular LMNA-interacting protein)
- Pparg (peroxisome proliferator activated receptor gamma)
- Smad3 (SMAD family member 3)
